# Parkinson's disease 17

Organism: Saccharomyces cerevisiae S288C
Source: Alliance of Genome Resources disease annotations
Evidence codes: IEA electronic annotation

A late-onset Parkinson disease that has material basis in heterozygous mutation in the VPS35 gene on chromosome 16q13.

Associated genes (1):
- VPS35 (retromer subunit VPS35): implicated via orthology, IEA based on VPS35 (Hsa), Vps35 (Mmu)

Identifier: DOID:0060897
Synonyms: autosomal dominant Parkinson disease 17; PARK17; Parkinson disease 17; VPS35-RELATED CONDITION
Parent terms: is a autosomal dominant disease; is a late onset Parkinson's disease
